Disease: Al Kaissi syndrome
Species: Homo sapiens
Database: Rat Genome Database disease ontology annotations
Description: An autosomal recessive intellectual developmental disorder characterized by growth retardation, spine malformation, particularly of the cervical spine, dysmorphic facial features, and delayed psychomotor development with moderate to severe intellectual disability that has material basis in homozygous mutation in the CDK10 gene on chromosome 16q24.
Identifier: DOID:0070738
Synonyms: ALKAS; CDK10-related condition; growth retardation, spine malformation, dysmorphic facies, and developmental delay
Parent terms: is a autosomal recessive intellectual developmental disorder; is a syndrome; is a Growth Disorders; is a Multiple Abnormalities
Evidence codes: IAGP association of genotype and phenotype

Genes annotated directly (1):
- CDK10 (cyclin dependent kinase 10): IAGP from ClinVar; IAGP from OMIM; IAGP from ClinVar PMID:25741868; 1 more
